GO term: regulation of bundle of His cell action potential
Species: Canis lupus familiaris
Database: Gene Ontology annotations
Description: Any process that modulates the frequency, rate or extent of action potential creation, propagation or termination in a cardiac muscle cell of the bundle of His. This typically occurs via modulation of the activity or expression of voltage-gated ion channels.
Identifier: GO:0098905
Synonyms: regulation of bundle of His cardiac muscle cell action potential
Parent terms: is a regulation of cardiac muscle cell action potential
Regulates: regulates bundle of His cell action potential
Aspect: biological process
Evidence codes: IEA electronic annotation

Genes annotated directly (1):
- GJA5 (gap junction protein alpha 5): involved in, IEA
